# combined oxidative phosphorylation deficiency 22

Organism: Caenorhabditis elegans
Source: Alliance of Genome Resources disease annotations
Evidence codes: IEA electronic annotation

A combined oxidative phosphorylation deficiency that has material basis in homozygous or compound heterozygous mutation in the ATP5A1 gene on chromosome 18q21.1.

Associated genes (1):
- atp-1 (ATP synthase subunit alpha, mitochondrial): implicated via orthology, IEA based on ATP5F1A (Hsa)

Identifier: DOID:0111498
Synonyms: COXPD22
Parent terms: is a autosomal recessive disease; is a combined oxidative phosphorylation deficiency
